Diet, Sodium-Restricted
Homo sapiens, Enrichr library PhenGenI Association 2021

Set type: genes mapped to variants associated with a trait
Resource: https://www.ncbi.nlm.nih.gov/gap/phegeni

Genes (11):
CDCA7 FAM110B IRAK1BP1 MEI4 NDE1P1 NUDT12 PIBF1 RAB9BP1 RPL30P10 RPL5P7 SEPTIN2P1
